Organism: Homo sapiens
Source: ChEA3 tissue library, colon
Content: genes co-expressed with the factor in samples of this tissue

Co-expressed genes (300):
PAICSP3, KRT8P27, RP11-84O12.3, FDPSP5, TBCAP2, RP11-696L21.2, MTND1P18, IGKV2D-19, RP11-151H2.1, RP11-468O2.1, RP11-318G8.2, APOOP3, OR51A3P, RP11-3K24.2, LARP7P4, RP3-412A9.12, RP11-402G3.4, RP11-195C7.3, RP11-104D21.2, RP3-364H10.1, RP11-111F5.6, RP11-60C6.3, CRIPTOP4, ANKRD62P1, RPSAP67,
SCGB1D5P, RP11-87N24.1, RP11-287J9.1, PHKBP2, RP4-635A23.3, C11orf40, CSN1S2AP, AC007919.19, MIX23P5, RP11-163O19.10, TRIM49D1, RP11-697N18.2, RP11-809H16.3, OR7E24, AGGF1P10, RP11-588F10.1, AP1S2P1, RP3-399J4.4, CYCSP5, ELL2P2, VN1R74P, MTND4LP26, SPATA4, RP11-640N20.9, SEC63P2,
CR848007.5, RP11-526K21.2, PAX1, OR4C10P, TRIM48, MGAT4D, UBE2V1P5, CTD-2015H6.2, MTND4P29, NLRP9P1, OR7E21P, RP11-883G10.1, AP000275.64, CTD-2014N11.2, GOLGA6L16P, B4GALNT2P1, RP11-492C2.1, RP11-428P16.3, RP11-1003J3.1, UBQLNL, TRGVB, ALG1L15P, EEF1A1P37, TMEM256P2, RP11-536C10.13,
RP11-178A10.3, RP11-795A2.2, HSPE1P16, SUMO2P7, RP11-247I13.6, RP11-123C5.5, OR2J4P, RPL7P52, DUXAP3, RP11-174C7.1, MTND4LP18, RP11-134L4.2, PRG3, RP11-235G24.2, RP13-643D4.1, HAUS6P2, SPINT3, HMGB3P5, ZDHHC20P4, ARPP21, RP11-313M3.1, RP11-312A15.3, AC006335.2, OR51C4P, UBE2V1P11,
VN1R93P, OR4A1P, SMPD4P2, RP11-415H23.4, MTCO3P30, RAP1BP3, CTC-661I16.2, FAM197Y4, AC092570.3, RP11-14J7.1, ZNF736P10Y, RPSAP65, CDY5P, CDY9P, CTB-147N14.7, OR5M4P, GSTA12P, RP11-168P6.2, OR6C72P, USP9YP5, TRMT112P4, RP11-449H3.2, RP11-391J13.1, RP11-361F19.1, PRDX3P3,
RP11-468N14.1, ELOCP23, RPL17P3, KRTAP1-1, KRT18P50, MTCO1P17, IFITM8P, MTATP6P30, HMGB1P30, RP11-232D9.1, OR10G9, AHCYP5, BPIFA3, RP11-402D21.3, RP11-164A6.1, SOST, RBMY2AP, ISCUP1, RP11-345J4.1, CFTRP1, RP11-115M14.1, RP11-430A19.2, RP11-598O12.1, PYHIN5P, ATP5MC1P8,
RP11-508N22.6, KCTD9P4, DNAJC19P7, TECTB, PROP1, OR6N2, RP11-82O2.2, IGKV2-19, RP11-628J14.1, TRPC7, ATP5PFP1, AC004941.5, RP11-702C7.2, AC011155.1, RP11-372E1.7, RBMY2CP, RBMY2DP, RPL23AP62, CYP4F9P, PRAMEF25, ASB15, CYP2C44, OR4N2, CTB-16J4.1, RP11-417J1.3,
RP11-299H22.3, EEF1B2P5, RP11-301A5.2, TRIM60P18, RP11-475E11.2, ZNF732, RP11-1042B17.2, GABRG3, RP11-651J20.1, RP4-673D20.6, AP000445.2, AC093106.6, RP11-420B22.2, KB-1562D12.2, CCER1, AC018892.8, TOPORSLP, RP11-56O18.1, PRELID3BP8, RP5-964H19.2, RP11-107C16.2, LYZL4, RP11-674E16.1, PLCZ1, CHRNB3,
KRT43P, IGHVII-74-1, RP11-719K4.7, OR4A46P, AC009237.4, RP11-35D5.4, CR769776.3, TAB3P1, RP11-25D10.2, PDLIM1P1, SETP21, SPMIP2, RP11-162O14.1, RP11-162O14.2, RP11-3B12.4, ANKRD26P3, BNIP3P34, CFTRP3, RP11-18O11.1, TRIM51FP, ZNF705B, RNF6P1, OR1N2, RPL31P33, RP11-831F12.4,
CTD-2014N11.1, RPL32P28, ECT2L, RP11-46I8.1, SLC7A13, TERF1P5, RP11-451G4.2, MXRA5Y, RBMY2BP, RBMY2WP, RP11-269M20.2, C4orf51, ZSCAN4, RP4-675G8.3, RBMY2XP, PRR27, KERA, RP13-644M16.3, TPMTP4, CLEC19A, USP9YP29, PEBP1P3, RP11-555K12.1, LMOD3, RP11-312J18.7,
RP11-288C17.3, MEMO1P5, SKP1P3, TRIM51HP, TPM4P1, RS1, FAM8A3P, AC068287.1, CNTN5, SIGLECL1, ADIPOR1P1, CCNB2P1, AC004158.1, AC007325.1, SNRPEP5, RP11-217O12.1, RP11-131J4.12, CTD-2014N11.3, NR6A1, RPL39P26, MEI4, MAP1LC3BP1, CYCSP11, MTCYBP24, RP11-1E11.2,
RP11-1029F8.1, XAGE5, FRG2B, SPDYE19P, RP11-195C7.2, RP1-272E8.1, TTLL8, OR56A1, PSMC1P12, UGT2B25P, FARSBP1, RP11-90K18.1, AC097713.5, RP11-200A13.1, CTC-461H2.3, RP11-409K15.1, PMCHL1, RP1-39G22.4, KCNJ16, CSMD2, NF1P1, ANKRD7, RP11-629B11.4, BRINP1, DEFB103A

Transcription factor: LEUTX (leucine twenty homeobox)
